Phenotype: chromosome/plasmid maintenance: decreased (hydroxyurea)
Species: Candida albicans SC5314
Database: Candida Genome Database phenotype annotations
Parent terms: is a chromosome/plasmid maintenance: decreased

Genes whose perturbation gives this phenotype (1):
- MEC1 (protein kinase): null, homozygous diploid, classical genetics, increase in genome instability PMID:21511048
